Organism: Caenorhabditis elegans
Source: Gene Ontology annotations
Aspect: molecular function
Evidence codes: IBA biological aspect of ancestor; IEA electronic annotation

Genes annotated directly (1):
- fnta-1: contributes to, IBA | enables, IEA

GO term: CAAX-protein geranylgeranyltransferase activity
Catalysis of the reaction: geranylgeranyl diphosphate + protein-cysteine = S-geranylgeranyl-protein + diphosphate. This reaction is the formation of a thioether linkage between the C-1 atom of the geranylgeranyl group and a cysteine residue fourth from the C-terminus of the protein. The protein substrates have the C-terminal sequence CA1A2X, where the terminal residue, X, is preferably leucine and A2 should not be aromatic. Known substrates include most g-subunits of heterotrimeric G proteins and Ras-related GTPases such as members of the Ras and Rac/Rho families.
Identifier: GO:0004662
Synonyms: geranylgeranyl-diphosphate:protein-cysteine geranyltransferase activity; geranylgeranyltransferase type I activity; GGTase-I activity; GGTaseI activity
Parent terms: is a protein geranylgeranyltransferase activity
